Organism: Homo sapiens
Source: Harmonizome dataset PFOCR Pathway Figure Associations 2024
Set type: pathway
Association: protein-pathway associations extracted from figures in published literature
Measurement: association by literature curation

Genes (12):
- CYP1B1 (cytochrome P450 family 1 subfamily B member 1)
- RDH10 (retinol dehydrogenase 10)
- ALDH1A2 (aldehyde dehydrogenase 1 family member A2)
- RDH11 (retinol dehydrogenase 11)
- LRAT (lecithin retinol acyltransferase)
- PNPLA3 (patatin like domain 3, 1-acylglycerol-3-phosphate O-acyltransferase)
- CYP26A1 (cytochrome P450 family 26 subfamily A member 1)
- CRABP1 (cellular retinoic acid binding protein 1)
- ALDH1A1 (aldehyde dehydrogenase 1 family member A1)
- CRABP2 (cellular retinoic acid binding protein 2)
- RBP4 (retinol binding protein 4)
- CYP26B1 (cytochrome P450 family 26 subfamily B member 1)

Set: PMC11023816__F1
Vitamin A metabolic pathway and the enzymes involved in retinoid metabolic flux in human liver (Pathway Figure Optical Character Recognition, )
Study: PMC11023816
Link: https://pfocr.wikipathways.org/figures/PMC11023816__F1.html
